IKZF4 (IKAROS family zinc finger 4)
Homo sapiens, ChEA3 tissue library, muscle

Content: genes co-expressed with the factor in samples of this tissue

Co-expressed genes (300):
SP2 CTDNEP1 DCAF5 FOXJ2 TMOD1 QDPR DENND4B NKAIN1 TMEM143 LRRC20 ZNF784 FOXO4 SMDT1 MDH2 TLE2 KLHL38 GSTM4 ZNF853 CS MEF2D ASB12 FXYD1 PDK2 ARAF CARM1
CNKSR1 SPATA2 SYPL2 DYNLL2 PCIF1 SDR39U1 RTN2 TMEM201 NTF4 SIRT3 ECH1 CACNG6 CACNG1 MVB12B CBX7 FHL3 DBNDD2 MTARC2 FBXW4 ACTMAP AL365181.1 PPP1R1A RASD2 MAP2K7 C6orf136
HIF1AN SCMH1 ZNF865 ALDH4A1 WDTC1 DMTN RSAD1 CCDC69 MT-ND1 CMBL PIP4K2B RAB5B DYRK1B ORAI1 SLC35A4 PREP PPM1J ST3GAL3 COX6A2 RNF10 TMEM94 HADH LBX1 UBE2B LDB3
ILRUN SLC29A2 CLYBL PTP4A3 SCN1B VAMP2 CHRNA10 HOXC10 RTF1 ZER1 ADSS1 USP2 HDAC11 FHOD1 CFAP46 RBM38 TMEM52 ATP5F1D UBQLN2 FAAH GOT2 REPIN1 UCKL1 PLAAT1 SLC24A3
PDE4A LMO1 GAMT RMND5B FRS3 CRAT TECR NFATC1 DUSP26 DEDD NPEPL1 SEMA6C MAOB MRPL38 SYNGR2 MAF1 C22orf39 NLRX1 ATG4D PRKACA ZNRF1 EEF1A2 SHISA4 IMPA2 NATD1
SBK1 MT-ND4L FITM1 ASB10 SLC6A8 ZNF76 PTGES3L TMOD4 TBC1D17 PROB1 FAM78B IPO13 CDNF FAM89B LSM10 SLC38A3 LRRC14B RCSD1 MT-ND3 ZFAND3 CIMAP1D PNMT FASTK KCNA7 ACO2
PLA2G4F ZHX2 EIF4E3 TMEM150A ARX KBTBD13 CUEDC1 KCNJ12 COX5A CA4 OXA1L ASB16 TESK1 PPP3CB TLE5 TEF PHYH RP11-730A19.9 NDUFS2 ACTA1 DECR2 SAMM50 RANBP10 CELSR2 EEFSEC
SH2B2 KLHDC3 PMF1 EPS15L1 USF2 WDR62 CCDC97 OR7E47P RNF157 TMEM38A MARK4 SEMA4D PLPP7 PATL1 VWA7 OAZ2 ZNF358 C11orf71 SLC25A11 KCNT1 MYOZ3 NT5M UBE2R2 GPIHBP1 MFNG
PPTC7 MAU2 ACAD8 NEURL1 ATPAF1 TBX1 SLC37A4 UBAC1 DHPS ATP2B2 MAN2A2 SRRD GYG1 PHKG1 FBRSL1 METTL25B CAP2 RXRA RGMA TCF15 TAF4 CERS1 MED24 GYS1 FBP2
DTNBP1 NMNAT3 CBFA2T3 UPK3A PLCD3 LGI4 VPS4A GID4 DBNDD1 MAMSTR THRA TRIM7 PRUNE1 LINGO4 TADA2B AP3S2 MLXIP FTH1P19 HCCS CNNM4 MYLK2 SCN4B DUSP29 ACADS CCDC92
UBE2D4 GSK3A PTGDR2 MIF4GD PEX5 CAMTA2 COX4I2 SATB1 ART1 CDKN1B SDHA TRAPPC9 TNNC2 ALDH5A1 MLLT6 AVPR2 STBD1 SYNPO SUOX CAMK2B BZW2 MPND ASB15 USP21 SPDYE3
CIROZ CHCHD10 MAP3K10 DNAJB5 PANK4 TOB1 RPP25L MTFR1L NIPSNAP3B ZNF672 COQ9 VAPB TFEB TAL2 GTPBP6 ZNF592 TAFAZZIN HEXD MAP6D1 POPDC3 GMPR RNF123 IQSEC1 DCUN1D2 TSPAN7
